Ovarian steroidogenesis
Homo sapiens, miEAA, KEGG mature

microRNAs (792):
hsa-let-7a-2-3p, hsa-let-7a-3p, hsa-let-7a-5p, hsa-let-7b-3p, hsa-let-7b-5p, hsa-let-7c-5p, hsa-let-7d-5p, hsa-let-7e-5p, hsa-let-7f-1-3p, hsa-let-7f-2-3p, hsa-let-7f-5p, hsa-let-7g-3p, hsa-let-7g-5p, hsa-let-7i-5p, hsa-miR-1-3p, hsa-miR-100-5p, hsa-miR-101-3p, hsa-miR-106a-3p, hsa-miR-106a-5p, hsa-miR-106b-5p, hsa-miR-10a-3p, hsa-miR-10a-5p, hsa-miR-10b-3p, hsa-miR-10b-5p, hsa-miR-1185-1-3p,
hsa-miR-1185-2-3p, hsa-miR-1199-5p, hsa-miR-1207-5p, hsa-miR-122-5p, hsa-miR-1225-3p, hsa-miR-1226-3p, hsa-miR-1228-3p, hsa-miR-1229-5p, hsa-miR-1231, hsa-miR-1233-3p, hsa-miR-124-3p, hsa-miR-1246, hsa-miR-1247-3p, hsa-miR-1249-5p, hsa-miR-1252-3p, hsa-miR-1253, hsa-miR-125a-3p, hsa-miR-125a-5p, hsa-miR-125b-1-3p, hsa-miR-125b-2-3p, hsa-miR-125b-5p, hsa-miR-1262, hsa-miR-1271-5p, hsa-miR-1273h-5p, hsa-miR-1275,
hsa-miR-1277-5p, hsa-miR-128-3p, hsa-miR-1283, hsa-miR-1284, hsa-miR-1288-5p, hsa-miR-129-5p, hsa-miR-1294, hsa-miR-1296-5p, hsa-miR-1299, hsa-miR-1301-3p, hsa-miR-1302, hsa-miR-1304-3p, hsa-miR-1305, hsa-miR-1307-3p, hsa-miR-130a-3p, hsa-miR-130b-3p, hsa-miR-130b-5p, hsa-miR-132-3p, hsa-miR-133a-3p, hsa-miR-133b, hsa-miR-1343-5p, hsa-miR-136-5p, hsa-miR-137-3p, hsa-miR-138-5p, hsa-miR-139-5p,
hsa-miR-140-5p, hsa-miR-141-3p, hsa-miR-142-3p, hsa-miR-143-3p, hsa-miR-143-5p, hsa-miR-144-3p, hsa-miR-145-5p, hsa-miR-1468-3p, hsa-miR-146a-3p, hsa-miR-146a-5p, hsa-miR-146b-5p, hsa-miR-148a-3p, hsa-miR-148a-5p, hsa-miR-148b-3p, hsa-miR-148b-5p, hsa-miR-149-3p, hsa-miR-149-5p, hsa-miR-150-3p, hsa-miR-152-3p, hsa-miR-153-3p, hsa-miR-154-5p, hsa-miR-155-5p, hsa-miR-15b-3p, hsa-miR-15b-5p, hsa-miR-16-5p,
hsa-miR-17-5p, hsa-miR-181a-2-3p, hsa-miR-181a-5p, hsa-miR-181b-5p, hsa-miR-181c-5p, hsa-miR-181d-5p, hsa-miR-182-5p, hsa-miR-1827, hsa-miR-183-5p, hsa-miR-185-3p, hsa-miR-185-5p, hsa-miR-186-5p, hsa-miR-187-5p, hsa-miR-188-3p, hsa-miR-18a-3p, hsa-miR-18a-5p, hsa-miR-18b-5p, hsa-miR-1909-3p, hsa-miR-190a-3p, hsa-miR-190a-5p, hsa-miR-190b-5p, hsa-miR-1910-3p, hsa-miR-192-5p, hsa-miR-193b-3p, hsa-miR-194-5p,
hsa-miR-195-5p, hsa-miR-196a-5p, hsa-miR-196b-5p, hsa-miR-197-5p, hsa-miR-1972, hsa-miR-199a-3p, hsa-miR-199a-5p, hsa-miR-199b-3p, hsa-miR-19a-3p, hsa-miR-19b-3p, hsa-miR-200a-3p, hsa-miR-200a-5p, hsa-miR-200b-3p, hsa-miR-200b-5p, hsa-miR-200c-3p, hsa-miR-200c-5p, hsa-miR-202-3p, hsa-miR-203a-3p, hsa-miR-203b-3p, hsa-miR-204-3p, hsa-miR-204-5p, hsa-miR-205-3p, hsa-miR-205-5p, hsa-miR-206, hsa-miR-208a-5p,
hsa-miR-208b-5p, hsa-miR-20a-5p, hsa-miR-20b-5p, hsa-miR-21-5p, hsa-miR-210-3p, hsa-miR-211-3p, hsa-miR-211-5p, hsa-miR-2114-5p, hsa-miR-2115-3p, hsa-miR-2116-3p, hsa-miR-212-3p, hsa-miR-212-5p, hsa-miR-214-5p, hsa-miR-215-3p, hsa-miR-215-5p, hsa-miR-216a-3p, hsa-miR-217-5p, hsa-miR-218-5p, hsa-miR-219b-5p, hsa-miR-22-3p, hsa-miR-221-3p, hsa-miR-223-3p, hsa-miR-223-5p, hsa-miR-224-3p, hsa-miR-224-5p,
hsa-miR-2276-3p, hsa-miR-2277-3p, hsa-miR-2392, hsa-miR-23b-3p, hsa-miR-24-3p, hsa-miR-2467-3p, hsa-miR-2682-5p, hsa-miR-26a-5p, hsa-miR-26b-3p, hsa-miR-26b-5p, hsa-miR-27a-3p, hsa-miR-27b-3p, hsa-miR-28-5p, hsa-miR-296-3p, hsa-miR-297, hsa-miR-299-3p, hsa-miR-299-5p, hsa-miR-29a-3p, hsa-miR-29b-2-5p, hsa-miR-300, hsa-miR-301a-3p, hsa-miR-301b-3p, hsa-miR-302a-3p, hsa-miR-302a-5p, hsa-miR-302b-3p,
hsa-miR-302c-3p, hsa-miR-302d-3p, hsa-miR-302e, hsa-miR-302f, hsa-miR-3065-5p, hsa-miR-30a-5p, hsa-miR-30b-3p, hsa-miR-30b-5p, hsa-miR-30c-1-3p, hsa-miR-30c-2-3p, hsa-miR-30c-5p, hsa-miR-30d-5p, hsa-miR-30e-5p, hsa-miR-3120-3p, hsa-miR-3120-5p, hsa-miR-3121-3p, hsa-miR-3121-5p, hsa-miR-3122, hsa-miR-3124-3p, hsa-miR-3125, hsa-miR-3129-5p, hsa-miR-3130-3p, hsa-miR-3132, hsa-miR-3133, hsa-miR-3135b,
hsa-miR-3148, hsa-miR-3155a, hsa-miR-3155b, hsa-miR-3157-3p, hsa-miR-3157-5p, hsa-miR-3163, hsa-miR-3175, hsa-miR-3177-3p, hsa-miR-3180-5p, hsa-miR-3183, hsa-miR-3189-3p, hsa-miR-3190-3p, hsa-miR-3190-5p, hsa-miR-3191-5p, hsa-miR-3192-5p, hsa-miR-3197, hsa-miR-3200-5p, hsa-miR-3201, hsa-miR-320a-3p, hsa-miR-320b, hsa-miR-324-3p, hsa-miR-324-5p, hsa-miR-326, hsa-miR-329-3p, hsa-miR-331-3p,
hsa-miR-335-5p, hsa-miR-338-3p, hsa-miR-33a-3p, hsa-miR-33b-5p, hsa-miR-340-5p, hsa-miR-342-3p, hsa-miR-342-5p, hsa-miR-345-5p, hsa-miR-34a-3p, hsa-miR-34a-5p, hsa-miR-34b-5p, hsa-miR-3605-5p, hsa-miR-3606-3p, hsa-miR-3609, hsa-miR-3610, hsa-miR-3613-3p, hsa-miR-3616-3p, hsa-miR-3617-3p, hsa-miR-3617-5p, hsa-miR-362-3p, hsa-miR-3622a-3p, hsa-miR-3622b-3p, hsa-miR-3622b-5p, hsa-miR-363-5p, hsa-miR-3646,
hsa-miR-3652, hsa-miR-3658, hsa-miR-365a-3p, hsa-miR-3660, hsa-miR-3662, hsa-miR-3664-3p, hsa-miR-3664-5p, hsa-miR-3665, hsa-miR-3666, hsa-miR-3671, hsa-miR-3677-5p, hsa-miR-3681-3p, hsa-miR-3689a-3p, hsa-miR-3689b-3p, hsa-miR-3689c, hsa-miR-3689d, hsa-miR-3692-3p, hsa-miR-372-3p, hsa-miR-373-3p, hsa-miR-374c-5p, hsa-miR-375-3p, hsa-miR-376a-3p, hsa-miR-376b-3p, hsa-miR-376c-3p, hsa-miR-377-3p,
hsa-miR-377-5p, hsa-miR-378a-3p, hsa-miR-379-3p, hsa-miR-381-3p, hsa-miR-383-5p, hsa-miR-3911, hsa-miR-3913-3p, hsa-miR-3913-5p, hsa-miR-3916, hsa-miR-3919, hsa-miR-3922-5p, hsa-miR-3927-3p, hsa-miR-3929, hsa-miR-3935, hsa-miR-3941, hsa-miR-3942-3p, hsa-miR-3943, hsa-miR-3944-5p, hsa-miR-3976, hsa-miR-3978, hsa-miR-410-3p, hsa-miR-412-3p, hsa-miR-421, hsa-miR-423-3p, hsa-miR-425-3p,
hsa-miR-4251, hsa-miR-4252, hsa-miR-4256, hsa-miR-4260, hsa-miR-4262, hsa-miR-4273, hsa-miR-4274, hsa-miR-4280, hsa-miR-4282, hsa-miR-4284, hsa-miR-4286, hsa-miR-4287, hsa-miR-4288, hsa-miR-429, hsa-miR-4294, hsa-miR-4295, hsa-miR-4298, hsa-miR-4299, hsa-miR-4301, hsa-miR-4310, hsa-miR-4314, hsa-miR-4318, hsa-miR-432-3p, hsa-miR-432-5p, hsa-miR-4423-3p,
hsa-miR-4423-5p, hsa-miR-4428, hsa-miR-4430, hsa-miR-4433a-3p, hsa-miR-4433a-5p, hsa-miR-4433b-3p, hsa-miR-4433b-5p, hsa-miR-4435, hsa-miR-4436b-5p, hsa-miR-4437, hsa-miR-4438, hsa-miR-4442, hsa-miR-4448, hsa-miR-4456, hsa-miR-4458, hsa-miR-4474-3p, hsa-miR-4478, hsa-miR-448, hsa-miR-4484, hsa-miR-449b-3p, hsa-miR-449c-5p, hsa-miR-4500, hsa-miR-4508, hsa-miR-450a-1-3p, hsa-miR-450a-2-3p,
hsa-miR-450b-5p, hsa-miR-4511, hsa-miR-4519, hsa-miR-452-5p, hsa-miR-4525, hsa-miR-4526, hsa-miR-4534, hsa-miR-4535, hsa-miR-4539, hsa-miR-454-3p, hsa-miR-4540, hsa-miR-455-3p, hsa-miR-4638-5p, hsa-miR-4639-3p, hsa-miR-4641, hsa-miR-4642, hsa-miR-4643, hsa-miR-4646-5p, hsa-miR-4649-3p, hsa-miR-4651, hsa-miR-4655-5p, hsa-miR-4656, hsa-miR-4659a-5p, hsa-miR-4659b-5p, hsa-miR-466,
hsa-miR-4660, hsa-miR-4662a-3p, hsa-miR-4663, hsa-miR-4664-5p, hsa-miR-4665-5p, hsa-miR-4666a-3p, hsa-miR-4668-3p, hsa-miR-4668-5p, hsa-miR-4670-3p, hsa-miR-4672, hsa-miR-4676-3p, hsa-miR-4677-3p, hsa-miR-4679, hsa-miR-4680-5p, hsa-miR-4681, hsa-miR-4685-3p, hsa-miR-4685-5p, hsa-miR-4691-3p, hsa-miR-4695-5p, hsa-miR-4701-3p, hsa-miR-4701-5p, hsa-miR-4708-3p, hsa-miR-4708-5p, hsa-miR-4709-3p, hsa-miR-4709-5p,
hsa-miR-4710, hsa-miR-4711-3p, hsa-miR-4711-5p, hsa-miR-4714-5p, hsa-miR-4716-3p, hsa-miR-4717-5p, hsa-miR-4722-5p, hsa-miR-4723-3p, hsa-miR-4723-5p, hsa-miR-4724-5p, hsa-miR-4727-5p, hsa-miR-4728-5p, hsa-miR-4729, hsa-miR-4735-3p, hsa-miR-4738-3p, hsa-miR-4753-3p, hsa-miR-4753-5p, hsa-miR-4755-3p, hsa-miR-4762-3p, hsa-miR-4762-5p, hsa-miR-4763-3p, hsa-miR-4768-3p, hsa-miR-4768-5p, hsa-miR-4770, hsa-miR-4772-3p,
hsa-miR-4772-5p, hsa-miR-4775, hsa-miR-4776-3p, hsa-miR-4782-5p, hsa-miR-4786-5p, hsa-miR-4789-3p, hsa-miR-4789-5p, hsa-miR-4791, hsa-miR-4793-5p, hsa-miR-4795-5p, hsa-miR-4800-5p, hsa-miR-4803, hsa-miR-483-3p, hsa-miR-484, hsa-miR-485-5p, hsa-miR-486-5p, hsa-miR-488-5p, hsa-miR-492, hsa-miR-494-3p, hsa-miR-495-3p, hsa-miR-497-5p, hsa-miR-499a-3p, hsa-miR-499b-3p, hsa-miR-5001-3p, hsa-miR-5003-5p,
hsa-miR-5004-5p, hsa-miR-5007-5p, hsa-miR-500a-5p, hsa-miR-500b-3p, hsa-miR-501-5p, hsa-miR-5010-5p, hsa-miR-5011-5p, hsa-miR-502-5p, hsa-miR-503-5p, hsa-miR-504-3p, hsa-miR-5047, hsa-miR-505-3p, hsa-miR-506-5p, hsa-miR-508-5p, hsa-miR-5088-5p, hsa-miR-5089-3p, hsa-miR-5090, hsa-miR-5091, hsa-miR-5094, hsa-miR-511-3p, hsa-miR-511-5p, hsa-miR-513a-3p, hsa-miR-513a-5p, hsa-miR-513c-3p, hsa-miR-513c-5p,
hsa-miR-514b-5p, hsa-miR-515-5p, hsa-miR-516b-5p, hsa-miR-518a-5p, hsa-miR-518c-3p, hsa-miR-518c-5p, hsa-miR-5196-3p, hsa-miR-519a-3p, hsa-miR-519b-3p, hsa-miR-519c-3p, hsa-miR-519d-3p, hsa-miR-520a-3p, hsa-miR-520a-5p, hsa-miR-520b-3p, hsa-miR-520c-3p, hsa-miR-520d-3p, hsa-miR-520d-5p, hsa-miR-520e-3p, hsa-miR-520f-3p, hsa-miR-520g-3p, hsa-miR-520h, hsa-miR-522-3p, hsa-miR-524-5p, hsa-miR-525-5p, hsa-miR-526b-3p,
hsa-miR-527, hsa-miR-532-3p, hsa-miR-539-5p, hsa-miR-544a, hsa-miR-548ac, hsa-miR-548ah-5p, hsa-miR-548aj-5p, hsa-miR-548an, hsa-miR-548as-3p, hsa-miR-548at-5p, hsa-miR-548av-3p, hsa-miR-548aw, hsa-miR-548az-5p, hsa-miR-548b-3p, hsa-miR-548bb-3p, hsa-miR-548c-3p, hsa-miR-548d-3p, hsa-miR-548e-5p, hsa-miR-548f-5p, hsa-miR-548g-5p, hsa-miR-548h-3p, hsa-miR-548n, hsa-miR-548q, hsa-miR-548t-5p, hsa-miR-548u,
hsa-miR-548v, hsa-miR-548x-5p, hsa-miR-548z, hsa-miR-550b-3p, hsa-miR-551b-5p, hsa-miR-5572, hsa-miR-558, hsa-miR-5586-3p, hsa-miR-5588-3p, hsa-miR-5590-5p, hsa-miR-567, hsa-miR-5681a, hsa-miR-5683, hsa-miR-5688, hsa-miR-5690, hsa-miR-5696, hsa-miR-5698, hsa-miR-570-3p, hsa-miR-5706, hsa-miR-5739, hsa-miR-574-5p, hsa-miR-576-5p, hsa-miR-577, hsa-miR-583, hsa-miR-588,
hsa-miR-589-5p, hsa-miR-590-3p, hsa-miR-592, hsa-miR-593-3p, hsa-miR-593-5p, hsa-miR-597-5p, hsa-miR-603, hsa-miR-605-5p, hsa-miR-607, hsa-miR-6073, hsa-miR-608, hsa-miR-6083, hsa-miR-6084, hsa-miR-6086, hsa-miR-6088, hsa-miR-6124, hsa-miR-6128, hsa-miR-6132, hsa-miR-6134, hsa-miR-615-3p, hsa-miR-616-3p, hsa-miR-619-5p, hsa-miR-625-5p, hsa-miR-627-3p, hsa-miR-629-3p,
hsa-miR-630, hsa-miR-632, hsa-miR-634, hsa-miR-635, hsa-miR-636, hsa-miR-641, hsa-miR-6499-3p, hsa-miR-6501-5p, hsa-miR-6504-3p, hsa-miR-6506-5p, hsa-miR-6507-5p, hsa-miR-6509-3p, hsa-miR-651-3p, hsa-miR-651-5p, hsa-miR-6511a-5p, hsa-miR-6511b-5p, hsa-miR-6512-3p, hsa-miR-6513-5p, hsa-miR-6514-3p, hsa-miR-6515-5p, hsa-miR-6516-5p, hsa-miR-655-3p, hsa-miR-659-5p, hsa-miR-663b, hsa-miR-665,
hsa-miR-6716-5p, hsa-miR-6720-5p, hsa-miR-6722-3p, hsa-miR-6727-5p, hsa-miR-6731-5p, hsa-miR-6736-3p, hsa-miR-6736-5p, hsa-miR-6737-5p, hsa-miR-6738-3p, hsa-miR-6739-3p, hsa-miR-6740-5p, hsa-miR-6741-3p, hsa-miR-6741-5p, hsa-miR-6742-3p, hsa-miR-6745, hsa-miR-6746-5p, hsa-miR-6747-5p, hsa-miR-6748-5p, hsa-miR-675-3p, hsa-miR-6751-3p, hsa-miR-6751-5p, hsa-miR-6755-5p, hsa-miR-6756-5p, hsa-miR-6758-3p, hsa-miR-6760-3p,
hsa-miR-6762-3p, hsa-miR-6764-3p, hsa-miR-6765-3p, hsa-miR-6765-5p, hsa-miR-6766-5p, hsa-miR-6767-3p, hsa-miR-6768-3p, hsa-miR-6768-5p, hsa-miR-6769a-5p, hsa-miR-6769b-3p, hsa-miR-6769b-5p, hsa-miR-6770-5p, hsa-miR-6771-3p, hsa-miR-6771-5p, hsa-miR-6773-3p, hsa-miR-6774-5p, hsa-miR-6775-5p, hsa-miR-6776-5p, hsa-miR-6778-3p, hsa-miR-6779-5p, hsa-miR-6780a-5p, hsa-miR-6782-5p, hsa-miR-6783-5p, hsa-miR-6785-5p, hsa-miR-6786-3p,
hsa-miR-6788-5p, hsa-miR-6791-3p, hsa-miR-6794-3p, hsa-miR-6794-5p, hsa-miR-6797-5p, hsa-miR-6798-5p, hsa-miR-6799-5p, hsa-miR-6803-5p, hsa-miR-6804-5p, hsa-miR-6807-5p, hsa-miR-6808-5p, hsa-miR-6809-3p, hsa-miR-6811-3p, hsa-miR-6811-5p, hsa-miR-6812-5p, hsa-miR-6817-3p, hsa-miR-6818-3p, hsa-miR-6819-5p, hsa-miR-6824-3p, hsa-miR-6825-5p, hsa-miR-6827-5p, hsa-miR-6829-3p, hsa-miR-6830-3p, hsa-miR-6831-5p, hsa-miR-6832-3p,
hsa-miR-6833-3p, hsa-miR-6833-5p, hsa-miR-6836-3p, hsa-miR-6836-5p, hsa-miR-6837-5p, hsa-miR-6838-3p, hsa-miR-6840-3p, hsa-miR-6845-3p, hsa-miR-6847-3p, hsa-miR-6849-3p, hsa-miR-6851-5p, hsa-miR-6859-5p, hsa-miR-6861-3p, hsa-miR-6867-5p, hsa-miR-6870-5p, hsa-miR-6873-3p, hsa-miR-6874-3p, hsa-miR-6879-3p, hsa-miR-6880-5p, hsa-miR-6883-5p, hsa-miR-6884-3p, hsa-miR-6884-5p, hsa-miR-6885-3p, hsa-miR-6886-3p, hsa-miR-6888-3p,
hsa-miR-6890-3p, hsa-miR-6890-5p, hsa-miR-6893-5p, hsa-miR-6894-5p, hsa-miR-6895-3p, hsa-miR-7-1-3p, hsa-miR-7-2-3p, hsa-miR-7-5p, hsa-miR-7106-5p, hsa-miR-7108-3p, hsa-miR-7109-5p, hsa-miR-7110-3p, hsa-miR-7111-3p, hsa-miR-7111-5p, hsa-miR-7113-5p, hsa-miR-7114-5p, hsa-miR-7151-3p, hsa-miR-7151-5p, hsa-miR-7154-3p, hsa-miR-7156-3p, hsa-miR-7156-5p, hsa-miR-7157-5p, hsa-miR-7158-3p, hsa-miR-7159-5p, hsa-miR-7160-5p,
hsa-miR-7161-3p, hsa-miR-7161-5p, hsa-miR-718, hsa-miR-744-3p, hsa-miR-744-5p, hsa-miR-766-3p, hsa-miR-7704, hsa-miR-7847-3p, hsa-miR-7851-3p, hsa-miR-7855-5p, hsa-miR-7977, hsa-miR-7978, hsa-miR-802, hsa-miR-8053, hsa-miR-8055, hsa-miR-8060, hsa-miR-8071, hsa-miR-8076, hsa-miR-8082, hsa-miR-8084, hsa-miR-8085, hsa-miR-8485, hsa-miR-874-3p, hsa-miR-875-3p, hsa-miR-877-3p,
hsa-miR-877-5p, hsa-miR-885-3p, hsa-miR-885-5p, hsa-miR-887-5p, hsa-miR-888-3p, hsa-miR-892c-3p, hsa-miR-92a-3p, hsa-miR-92b-3p, hsa-miR-93-5p, hsa-miR-938, hsa-miR-939-5p, hsa-miR-940, hsa-miR-96-5p, hsa-miR-98-3p, hsa-miR-98-5p, hsa-miR-99a-5p, hsa-miR-99b-5p
